microRNA set: osmosensory signaling pathway (GO:0007231)
Species: Homo sapiens
Database: miEAA, GO Annotations indirect mature

microRNAs (154):
hsa-miR-100-5p, hsa-miR-106a-5p, hsa-miR-106b-5p, hsa-miR-1225-3p, hsa-miR-1233-3p, hsa-miR-1236-3p, hsa-miR-124-3p, hsa-miR-1251-3p, hsa-miR-125a-5p, hsa-miR-1304-5p, hsa-miR-130a-3p, hsa-miR-130b-3p, hsa-miR-130b-5p, hsa-miR-1468-3p, hsa-miR-151a-3p, hsa-miR-15a-5p, hsa-miR-15b-5p, hsa-miR-16-5p, hsa-miR-17-3p, hsa-miR-17-5p, hsa-miR-1825, hsa-miR-1915-3p, hsa-miR-193b-3p, hsa-miR-193b-5p, hsa-miR-195-5p,
hsa-miR-199a-5p, hsa-miR-199b-5p, hsa-miR-19a-3p, hsa-miR-19b-3p, hsa-miR-202-5p, hsa-miR-204-5p, hsa-miR-20a-5p, hsa-miR-20b-5p, hsa-miR-21-5p, hsa-miR-223-3p, hsa-miR-2276-5p, hsa-miR-24-3p, hsa-miR-2467-5p, hsa-miR-26b-5p, hsa-miR-29a-5p, hsa-miR-301a-3p, hsa-miR-301b-3p, hsa-miR-3124-3p, hsa-miR-3130-5p, hsa-miR-3135b, hsa-miR-3158-5p, hsa-miR-3180-5p, hsa-miR-3183, hsa-miR-3188, hsa-miR-3192-3p,
hsa-miR-329-3p, hsa-miR-335-5p, hsa-miR-337-3p, hsa-miR-34a-5p, hsa-miR-3609, hsa-miR-3613-3p, hsa-miR-362-3p, hsa-miR-3652, hsa-miR-3666, hsa-miR-378a-3p, hsa-miR-3920, hsa-miR-3922-5p, hsa-miR-3925-3p, hsa-miR-3941, hsa-miR-3975, hsa-miR-411-5p, hsa-miR-412-3p, hsa-miR-424-5p, hsa-miR-4279, hsa-miR-4295, hsa-miR-4430, hsa-miR-4463, hsa-miR-4469, hsa-miR-4482-5p, hsa-miR-4499,
hsa-miR-450b-5p, hsa-miR-4524a-5p, hsa-miR-4524b-5p, hsa-miR-454-3p, hsa-miR-4645-3p, hsa-miR-4668-5p, hsa-miR-4685-5p, hsa-miR-4691-5p, hsa-miR-4712-3p, hsa-miR-4723-3p, hsa-miR-4753-3p, hsa-miR-4753-5p, hsa-miR-4762-3p, hsa-miR-4796-3p, hsa-miR-485-5p, hsa-miR-497-5p, hsa-miR-503-5p, hsa-miR-508-5p, hsa-miR-518a-5p, hsa-miR-519a-3p, hsa-miR-519b-3p, hsa-miR-519c-3p, hsa-miR-519d-3p, hsa-miR-526b-3p, hsa-miR-527,
hsa-miR-545-5p, hsa-miR-548ae-3p, hsa-miR-548ah-3p, hsa-miR-548ah-5p, hsa-miR-548aj-3p, hsa-miR-548aj-5p, hsa-miR-548am-3p, hsa-miR-548aq-3p, hsa-miR-548as-3p, hsa-miR-548av-5p, hsa-miR-548aw, hsa-miR-548f-5p, hsa-miR-548g-5p, hsa-miR-548j-3p, hsa-miR-548k, hsa-miR-548n, hsa-miR-548x-3p, hsa-miR-548x-5p, hsa-miR-561-5p, hsa-miR-603, hsa-miR-6076, hsa-miR-642a-5p, hsa-miR-646, hsa-miR-6499-3p, hsa-miR-6515-3p,
hsa-miR-660-5p, hsa-miR-6749-3p, hsa-miR-6754-3p, hsa-miR-676-5p, hsa-miR-6764-5p, hsa-miR-6765-5p, hsa-miR-6769b-3p, hsa-miR-6792-3p, hsa-miR-6793-3p, hsa-miR-6797-3p, hsa-miR-6807-5p, hsa-miR-6832-3p, hsa-miR-6837-3p, hsa-miR-6837-5p, hsa-miR-6838-5p, hsa-miR-6884-5p, hsa-miR-6892-3p, hsa-miR-6894-5p, hsa-miR-7111-3p, hsa-miR-7113-5p, hsa-miR-7151-5p, hsa-miR-7154-3p, hsa-miR-765, hsa-miR-766-5p, hsa-miR-8054,
hsa-miR-8485, hsa-miR-877-3p, hsa-miR-891b, hsa-miR-93-5p
